Gene set: Scavenger Receptors in Platelet Aggregation
Species: Homo sapiens
Database: Enrichr library Elsevier Pathway Collection
Set type: genes taking part in a curated pathway
Resource: http://www.transgene.ru/disease-pathways/

Genes (13):
- APBB1IP (amyloid beta precursor protein binding family B member 1 interacting protein)
- CD68 (CD68 molecule)
- GNAQ (G protein subunit alpha q)
- IQGAP1 (IQ motif containing GTPase activating protein 1)
- ITPR1 (inositol 1,4,5-trisphosphate receptor type 1)
- OLR1 (oxidized low density lipoprotein receptor 1)
- P2RY1 (purinergic receptor P2Y1)
- PDPK1 (3-phosphoinositide dependent protein kinase 1)
- PLCB1 (phospholipase C beta 1)
- RAC1 (Rac family small GTPase 1)
- RHOA (ras homolog family member A)
- ROCK1 (Rho associated coiled-coil containing protein kinase 1)
- TLN1 (talin 1)
